Relations of Homo sapiens RHEBL1 in MSigDB transcription factor motif sets, through Pathway Commons

RHEBL1 has its expression controlled by ARNT; BPTF; ETS2; FOXO4; LEF1; MAX; MYC; NR3C1; PAX4; POU1F1; POU3F2; SP1; SREBF1; XBP1; ZBTB14.